positive regulation of interleukin-6 production
Mus musculus, Gene Ontology annotations

Any process that activates or increases the frequency, rate, or extent of interleukin-6 production.

Identifier: GO:0032755
Synonyms: positive regulation of IL-6 production; up regulation of interleukin-6 production; up-regulation of interleukin-6 production; upregulation of interleukin-6 production
Parent terms: is a positive regulation of cytokine production; is a regulation of interleukin-6 production
Regulates: positively regulates interleukin-6 production
Aspect: biological process
Evidence codes: IBA biological aspect of ancestor; IDA direct assay; IEA electronic annotation; IGI genetic interaction; IMP mutant phenotype; ISO sequence orthology; ISS sequence or structural similarity; NAS non-traceable author statement

Genes annotated directly (73):
- 1810019D21Rik (RIKEN cDNA 1810019D21 gene): involved in, IDA PMID:41591734
- Adora2b (adenosine A2b receptor): acts upstream of or within, IMP PMID:18559975 | involved in, ISO
- Ager (advanced glycosylation end product-specific receptor): involved in, IGI with UniProtKB:P05067 (occurs in brain) PMID:22406537
- Akirin2 (akirin 2): acts upstream of or within, IMP PMID:18066067 | involved in, IDA PMID:25107474
- Arid5a (AT-rich interaction domain 5A): involved in, IMP PMID:27671645
- Card9 (caspase recruitment domain family, member 9): acts upstream of or within, IMP (positively regulates interleukin-6 production) PMID:17187069 | involved in, ISS; IEA; ISO
- Cd36 (CD36 molecule): acts upstream of or within, IMP (positively regulates interleukin-6 production) PMID:16061696
- Clec7a (C-type lectin domain family 7, member a): involved in, IMP (occurs in dendritic cell; happens during cell activation; part of response to yeast) PMID:19136564; IEA; ISO
- Dhx9 (DExH-box helicase 9): involved in, ISS; ISO
- Ereg (epiregulin): involved in, IMP PMID:16182244
- Fcer1g (Fc receptor, IgE, high affinity I, gamma polypeptide): acts upstream of or within, IDA (positively regulates interleukin-6 production) PMID:14764707; IMP (positively regulates interleukin-6 production) PMID:14764707
- Hmgb1 (high mobility group box 1): involved in, IMP PMID:19264983; IMP PMID:19890330; IEA; ISO
- Hspd1 (heat shock protein 1 (chaperonin)): involved in, IBA; IEA; ISO
- Hyal2 (hyaluronoglucosaminidase 2): involved in, IEA; ISO; ISS PMID:19443707
- Ifng (interferon gamma): acts upstream of or within, IDA PMID:12925700; IMP PMID:12925700 | involved in, ISO
- Ighe (Immunoglobulin heavy constant epsilon): acts upstream of or within, IDA (positively regulates interleukin-6 production) PMID:14764707
- Il17a (interleukin 17A): involved in, IMP (has input Il17rc) PMID:20554964; IEA; ISO
- Il17f (interleukin 17F): involved in, IMP (has input Il17rc) PMID:20554964; IEA; ISO
- Il17rc (interleukin 17 receptor C): involved in, IMP PMID:20554964
- Il1a (interleukin 1 alpha): acts upstream of, ISO | involved in, ISO
- Il1b (interleukin 1 beta): acts upstream of or within, IDA PMID:12925700; IDA (positively regulates interleukin-6 production) PMID:15292196; IDA PMID:19734906; ISO | involved in, IDA PMID:20554964; ISO; IEA
- Il1rap (interleukin 1 receptor accessory protein): involved in, IMP PMID:18003919
- Il1rl2 (interleukin 1 receptor-like 2): acts upstream of or within, IGI with Il36a PMID:21860022; IGI with Il36b PMID:21860022; IGI with Il36g PMID:21860022
- Il33 (interleukin 33): acts upstream of, IDA (occurs in bone marrow macrophage) PMID:26936882 | acts upstream of or within, IDA (causally upstream of positive regulation of interleukin-6 production; occurs in bone marrow macrophage) PMID:26936882 | involved in, IGI with Apoe PMID:18268038
- Il36a (interleukin 36A): acts upstream of or within, IGI with Il1rl2 (positively regulates interleukin-6 production) PMID:21860022
- Il36b (interleukin 36B): acts upstream of or within, IGI with Il1rl2 (positively regulates interleukin-6 production) PMID:21860022
- Il36g (interleukin 36G): acts upstream of or within, IGI with Il1rl2 (positively regulates interleukin-6 production) PMID:21860022
- Isl1 (ISL1 transcription factor, LIM/homeodomain): involved in, IDA PMID:22727192
- Laptm5 (lysosomal-associated protein transmembrane 5): involved in, IMP (happens during toll-like receptor 4 signaling pathway; occurs in macrophage) PMID:22733818
- Lep (leptin): involved in, IDA PMID:9438411; ISS; IEA; ISO
- Lgals9 (lectin, galactose binding, soluble 9): involved in, IMP PMID:25158758
- Lpl (lipoprotein lipase): involved in, IGI with RNAcentral:URS00005C83FD_10090 (occurs in macrophage) PMID:22963823
- Mavs (mitochondrial antiviral signaling protein): acts upstream of or within, IMP PMID:31390091 | involved in, ISS; IEA; ISO
- Myd88 (myeloid differentiation primary response gene 88): acts upstream of or within, IMP (positively regulates interleukin-6 production) PMID:11067888 | involved in, IMP PMID:18203139
- Nod1 (nucleotide-binding oligomerization domain containing 1): acts upstream of or within, IGI with Nod2 (positively regulates interleukin-6 production) PMID:18261938; IMP (positively regulates interleukin-6 production) PMID:18261938
- Nod2 (nucleotide-binding oligomerization domain containing 2): acts upstream of or within, IMP (positively regulates interleukin-6 production) PMID:15692051; IDA (positively regulates interleukin-6 production) PMID:18261938; IGI with Nod1 (positively regulates interleukin-6 production) PMID:18261938; IMP (positively regulates interleukin-6 production) PMID:18261938 | involved in, ISO
- P2rx7 (purinergic receptor P2X, ligand-gated ion channel, 7): acts upstream of or within, IMP (positively regulates interleukin-6 production) PMID:11016935
- Plcg2 (phospholipase C, gamma 2): involved in, IMP (occurs in dendritic cell; happens during cell activation; part of cellular response to lectin) PMID:19136564; IMP (occurs in macrophage; part of macrophage activation involved in immune response) PMID:22041900
- Pou2af1 (POU domain, class 2, associating factor 1): involved in, IDA PMID:23045607
- Pou2f2 (POU domain, class 2, transcription factor 2): involved in, IDA PMID:23045607
- Pycard (PYD and CARD domain containing): involved in, IMP PMID:21892172; IEA; ISO
- Rela (Rela proto-oncogene, NFKB subunit): acts upstream of, ISO | involved in, ISO
- Ripk2 (receptor (TNFRSF)-interacting serine-threonine kinase 2): acts upstream of or within, IMP (positively regulates interleukin-6 production) PMID:11894098; IMP (positively regulates interleukin-6 production) PMID:18261938 | involved in, IMP PMID:21887730
- Scimp (SLP adaptor and CSK interacting membrane protein): involved in, IMP PMID:28098138
- Selenok (selenoprotein K): involved in, IMP (occurs in bone marrow macrophage; happens during cellular response to lipopolysaccharide; happens during regulation of calcium-mediated signaling; occurs in bone marrow macrophage; happens during positive regulation of defense response to virus by host) PMID:21220695
- Setd4 (SET domain containing 4): involved in, IDA PMID:31376731
- Sphk2 (sphingosine kinase 2): involved in, IMP PMID:17346996
- Spon2 (spondin 2, extracellular matrix protein): acts upstream of or within, IDA (occurs in macrophage) PMID:14691481; IMP PMID:14691481
- Stat3 (signal transducer and activator of transcription 3): acts upstream of, ISO
- Tbc1d23 (TBC1 domain family, member 23): acts upstream of or within, IMP PMID:22312129
- Tgfb1 (transforming growth factor, beta 1): acts upstream of, ISO | involved in, IEA; ISO
- Ticam1 (TIR domain containing adaptor molecule 1): acts upstream of or within, IMP (positively regulates interleukin-6 production) PMID:12855817
- Ticam2 (TIR domain containing adaptor molecule 2): involved in, IDA PMID:18297073
- Tirap (toll-interleukin 1 receptor (TIR) domain-containing adaptor protein): involved in, IDA PMID:12421970; IMP PMID:12447442; IMP PMID:16301656; IMP PMID:17322885; 1 more
- Tlr1 (toll-like receptor 1): involved in, IMP PMID:12077222
- Tlr2 (toll-like receptor 2): acts upstream of or within, IMP (positively regulates interleukin-6 production) PMID:10549626; IMP (positively regulates interleukin-6 production) PMID:11067888; IDA (positively regulates interleukin-6 production) PMID:18261938 | involved in, IDA PMID:15356140; ISO
- Tlr3 (toll-like receptor 3): acts upstream of or within, IMP PMID:17008311; IDA (positively regulates interleukin-6 production) PMID:18261938 | involved in, IDA PMID:15356140; IEA; ISO
- Tlr4 (toll-like receptor 4): acts upstream of or within, IMP (positively regulates interleukin-6 production) PMID:10549626; IMP (occurs in macrophage) PMID:14691481; IDA (positively regulates interleukin-6 production) PMID:18261938 | involved in, NAS PMID:11490012; NAS PMID:12421970; IDA PMID:15356140; IDA PMID:28098138; 2 more
- Tlr6 (toll-like receptor 6): involved in, ISS PMID:12077222
- Tlr7 (toll-like receptor 7): acts upstream of or within, IDA (positively regulates interleukin-6 production) PMID:18261938 | involved in, IBA
- Tlr8 (toll-like receptor 8): involved in, IBA; ISO
- Tlr9 (toll-like receptor 9): involved in, IDA PMID:15356140; IBA; IEA; ISO
- Tnf (tumor necrosis factor): acts upstream of or within, IDA (positively regulates interleukin-6 production) PMID:11894098; ISO | involved in, ISO; IEA
- Tnfsf4 (tumor necrosis factor (ligand) superfamily, member 4): involved in, IMP PMID:20844189; ISO
- Traf6 (TNF receptor-associated factor 6): acts upstream of or within, IMP PMID:14499111
- Trpv4 (transient receptor potential cation channel, subfamily V, member 4): involved in, IMP (occurs in adipocyte) PMID:23021218
- Tslp (thymic stromal lymphopoietin): involved in, IBA; ISO
- Tut4 (terminal uridylyl transferase 4): involved in, IMP PMID:19701194
- Tyrobp (TYRO protein tyrosine kinase binding protein): involved in, IMP (part of response to axon injury; occurs in microglial cell; part of microglial cell activation involved in immune response) PMID:25690660
- Unc93b1 (unc-93 homolog B1, TLR signaling regulator): acts upstream of or within, IMP PMID:20457904
- Wnt5a (WNT family member 5A): involved in, IDA PMID:18174455; IEA; ISO
- Xbp1 (X-box binding protein 1): involved in, IDA PMID:12612580
- Zbtb20 (zinc finger and BTB domain containing 20): involved in, IDA PMID:23776228; IMP PMID:23776228

Genes annotated directly: involved in, ISS; IEA; ISO (9):
- Arhgef2 (Rho/Rac guanine nucleotide exchange factor 2)
- F2r (coagulation factor II thrombin receptor)
- F2rl1 (F2R like trypsin receptor 1)
- Ifih1 (interferon induced with helicase C domain 1)
- Inava (innate immunity activator)
- Nlrp10 (NLR family, pyrin domain containing 10)
- Nos2 (nitric oxide synthase 2, inducible)
- Rab7b (RAB7B, member RAS oncogene family)
- Rigi (RNA sensor RIG-I)

Genes annotated directly: involved in, ISO (16):
- Adcyap1 (adenylate cyclase activating polypeptide 1)
- App (amyloid beta precursor protein)
- Bsg (basigin)
- Ccn1 (cellular communication network factor 1)
- Ccr5 (C-C motif chemokine receptor 5)
- Crhr2 (corticotropin releasing hormone receptor 2)
- Defb25 (defensin beta 25)
- Grk2 (G protein-coupled receptor kinase 2)
- Il6 (interleukin 6)
- Il6ra (interleukin 6 receptor, alpha)
- Lilra5 (leukocyte immunoglobulin-like receptor, subfamily A (with TM domain), member 5)
- Mbp (myelin basic protein)
- Nucleolin (nucleolin multifunctional protein)
- Ptafr (platelet-activating factor receptor)
- Pten (phosphatase and tensin homolog)
- Vegfd (vascular endothelial growth factor D)

Genes annotated directly: involved in, IEA; ISO (12):
Aif1, C1qtnf4, Cd74, Cyba, Dhx35, Il16, Il17d, Il17ra, Lbp, Mapk13, Syk, Twist1

Genes annotated directly: involved in, ISO; IEA (4):
- Btk (Bruton agammaglobulinemia tyrosine kinase)
- Ptger2 (prostaglandin E receptor 2 (subtype EP2))
- Ucn (urocortin)
- Tnfsf9 (tumor necrosis factor (ligand) superfamily, member 9)
